Organism: Gallus gallus
Source: Gene Ontology annotations
Aspect: biological process
Evidence codes: IEA electronic annotation

Genes annotated directly (1):
- CTSA (cathepsin A): involved in, IEA

GO term: negative regulation of chaperone-mediated autophagy
Any process that stops, prevents or reduces the frequency, rate or extent of chaperone-mediated autophagy.
Identifier: GO:1904715
Synonyms: down regulation of chaperone-mediated autophagy; down-regulation of chaperone-mediated autophagy; downregulation of chaperone-mediated autophagy
Parent terms: is a negative regulation of autophagy; is a negative regulation of protein catabolic process; is a regulation of chaperone-mediated autophagy
Regulates: negatively regulates chaperone-mediated autophagy
